Disease: retinitis pigmentosa 44
Species: Xenopus laevis
Database: Alliance of Genome Resources disease annotations
Description: A retinitis pigmentosa that has material basis in mutation in the RGR gene on chromosome 10q23.
Identifier: DOID:0110394
Synonyms: RP44
Parent terms: is a retinitis pigmentosa
Evidence codes: IEA electronic annotation

Associated genes (2):
- rgr.L (retinal G protein coupled receptor L homeolog): implicated via orthology, IEA based on RGR (Hsa)
- rgr.S (retinal G protein coupled receptor S homeolog): implicated via orthology, IEA based on RGR (Hsa)
